Compound: DIAMIDE
Species: Homo sapiens
Database: Probes & Drugs

Targets (4):
- ALDH1A1 (aldehyde dehydrogenase 1 family member A1): biochemical pActivity 4.85
- APEX1 (apurinic/apyrimidinic endodeoxyribonuclease 1): biochemical pActivity 4.4
- MAPT (microtubule associated protein tau): biochemical pActivity 4.97
- PMP22 (peripheral myelin protein 22): biochemical pActivity 4.02
